Organism: Homo sapiens
Source: Harmonizome dataset DepMap CRISPR Gene Dependency
Set type: cell line
Association: gene-cell line associations by sensitivity of cell line to gene knockdown
Measurement: relative cell proliferation

Genes (1081):
GREB1L, NAT14, WDR72, C1QL1, KCTD17, UNC119B, SH2D2A, GSTA4, PRSS21, ETV7, PPP1R3D, GCM1, TRIM3, TCHH, FLT3LG, PIP4K2C, MAFA, IGSF8, MAZ, SALL4, OXSR1, TPBGL, CFD, C19orf84, HCN3,
SPRYD7, PENK, TRIOBP, STRA6, OSM, NCCRP1, ZNF445, H1-0, RTN4RL2, P2RX1, FZD5, HEMGN, VRK3, S100A13, LORICRIN, SLC35F3, NEK9, TSKS, CDC42EP5, KLC3, CDKN1B, SNAI1, KCNJ5, GIPR, SLC39A5,
RORB, DTWD2, SULT1B1, ITPKC, SETD4, GRHL1, OPN5, ROBO4, GPR150, NOX5, GUCY1B1, TSPOAP1, RASIP1, SYT11, PPP1R15A, MS4A12, TMEM181, QNG1, GRM4, NPAS1, FLAD1, BLOC1S4, FOSB, NLGN3, MUC21,
B3GNT5, REXO4, SLC22A3, MGA, NEXN, PCDHA9, TWIST1, SLC50A1, TCEAL1, HGH1, FBXL8, CPTP, MYADM, GABRA3, SH3TC2, PI4K2A, PALM3, KAZN, GRIN2A, TTYH3, CNTF, TMEM200B, EIF4EBP3, IL4I1, SLC9A7,
FRAT2, HSPB9, ARHGAP30, PRRG2, TNFSF4, KCTD15, PABIR3, MMP25, PLAAT4, MSH3, ZNF347, CAP2, OGFOD2, KMT2C, ITLN1, CHCHD10, FAM131A, MGME1, VXN, FCGR3B, RSPO4, USH1G, SPINT2, EPN2, MBD3,
DRC5, NPL, ARHGEF6, ETV3, RNF126, RXFP3, TGFBR3L, REPIN1, CEP19, VWA7, C22orf23, TM9SF2, PI15, PRPH2, NIPAL3, ARHGAP4, ANXA1, UPP1, MATK, WNT5A, SSTR4, FAM193B, CHADL, ARHGEF1, ICAM5,
NUDT11, EVA1B, PPOX, NAGLU, NR6A1, NLK, CAPN14, ABTB2, FBXO45, EFEMP2, MYCN, TUBB6, SOWAHB, ARK2C, SIGLEC10, PODXL2, RAPGEF2, TNIP3, RBM3, HTR7, TFAP2C, POU1F1, GATAD2B, ELF3, IGSF9,
CST9, SSH3, EME2, SCAMP5, PCSK4, CCDC102A, OR2AE1, CPT2, CREB3L2, LONRF3, PPIP5K1, PHRF1, SLPI, DPPA4, DUSP13B, DNPH1, MCU, AAK1, TPCN2, LMNTD2, LRRC10B, NRSN2, TMEM179B, KCNJ13, HPDL,
BECN1, SPIN1, LCMT2, UGCG, TNNI1, QTRT2, NAGPA, HPS1, FNDC1, FAM78A, TMEM184B, S100A3, RMC1, DUOXA1, RCOR3, SLAMF7, C2CD4A, PRR14L, SNX29, PODNL1, CCDC186, DTX2, FBXW7, LOC105375355, DNER,
RSRP1, GORASP1, PLEKHG5, ZDHHC20, NUDCD2, CARMIL1, S100A1, CERS4, ATF1, PSKH1, KRT20, GPSM3, OR10K1, ZNF771, TMC4, ESYT1, FRAT1, UBE2K, C19orf81, TBC1D12, CLDN15, MARVELD3, CBS, CCAR2, NIT1,
C1RL, FEM1C, KCNK7, MAPK14, UPB1, CNN3, CLEC4D, HEXA, DLX5, RAVER1, APEX1, INAFM1, MAGIX, CDK8, SIRT2, DESI1, HOXC5, SEMA5B, CTAG2, PILRA, MAGEA12, TNC, PLEKHA4, NET1, ANKRD39,
TOR3A, SOWAHA, RNF151, BORCS6, MLXIPL, AARSD1, IFNGR2, CHI3L2, TTLL11, APLF, CBY3, HIC2, DDIT3, LHCGR, EPS8L1, ATP10D, ZG16B, ACADS, HAND1, GIGYF2, CTSK, DHTKD1, PDZD8, RGS9BP, HBQ1,
P3H1, VWDE, PPARGC1B, TMEM186, CDH15, ABI1, ZNF589, EXO1, DMPK, CDK2AP2, S100A16, SPINT1, MTMR7, C16orf86, IFNA10, YWHAH, NAA16, TRIM45, SCNN1G, TRPM4, TXNDC12, PPFIBP2, RBP5, CCNE1, ASXL3,
PCDH1, ADAMTSL4, ODAD1, SYCE1, CADPS2, SEMA4C, COQ10A, TXNIP, MORN5, GFRA4, DCAF12, GRINA, SUCLG2, IGFN1, PAQR6, REG4, ADGRA2, BLTP3A, BOD1, SEMG1, RCC2, EIF1B, COTL1, LRRN4, PNLDC1,
MTMR4, TOR1AIP2, ANKRD16, RSPH6A, MINDY2, TTLL9, SLC25A53, CRY2, MEIS3, PYGB, RNF207, NCKIPSD, PLSCR3, ATG4D, MORC3, ARAP3, ERCC8, AQP1, SLIT1, ZNF195, MROH1, TM2D3, LRRC4B, NTNG2, ANKDD1A,
TBX10, MANBA, TOMM34, MYH15, FAM209A, OPTN, THBS3, KRT24, DDX4, SLC7A2, LMBR1L, STAT2, DLG5, ZFR, FOXRED2, DYNC2I1, LRRC2, EIF2AK3, RBM27, SRARP, ITGB1BP2, IER5L, KCTD4, OR6C75, SIRPG,
MRFAP1, RAB26, PLCH1, EPHX2, LAMA3, OR10Q1, C2CD4B, D2HGDH, ENOPH1, LRIT3, CLEC2L, CSN3, ALKBH2, THAP3, SPHK1, PSMB9, CALD1, USP35, SCAMP4, MPZL1, APOLD1, TNNT3, GRK6, SLC8A2, RHOD,
PRMT3, ARL4D, CAPNS1, PRAMEF4, CCDC9, FAM107A, RPGRIP1, WTIP, SERTAD1, SDF2L1, CC2D1B, KCNF1, PSME4, MAP4K2, OR5K1, SH3PXD2A, DCUN1D4, C3, SLC27A3, CENPB, B3GNT6, TM2D2, PRDM14, LYZ, ARAF,
LMAN2L, SOWAHD, WDR6, MT1H, NOTUM, NMUR2, LRRC71, POM121L2, TK1, SEMA6A, RAET1L, RNF10, SCD5, WDR13, TIGD5, PLCD4, HACL2, TCF7L1, ATF6B, SOCS2, TM7SF2, PAGR1, CTNND2, UHRF2, IDH3G,
PRDM8, SNX4, TREML4, NTF3, F8, ADAMTS14, HOXC8, TAAR5, RAP1GAP, BTG2, RASA4B, ATF7IP, NCOA3, SH3GLB2, GPR158, FAM110C, TSSK3, IDH3B, PHF1, KDELR2, GCG, TBC1D24, SIRT3, AMACR, HAGH,
IL27RA, SLC61A1, SH2D1A, BORCS8, RIMKLA, HOXC6, TPRG1L, ARMCX1, PFKL, CHRNA7, BTBD2, STK11, STRN4, CACNA1I, CANX, BGLAP, HS3ST1, STAC3, RIDA, MSRB1, SRR, CENPV, WASF1, ANKRD33, APEH,
PAGE4, TTC22, ALDH3B2, C16orf54, DUSP1, GBA1, TRIM29, INSYN1, QTRT1, KCNQ1, CIMIP6, MCOLN2, TNNI2, DUSP28, SLC35D3, ARAP1, CATIP, ZDHHC12, OXLD1, MKRN2OS, SLC4A1AP, MAPK15, SMAD3, TDRD1, NAGS,
CD1C, VILL, DAZAP1, AKAP14, THAP9, POU3F1, KAZALD1, PHLDB3, RFX6, IGFBP2, NYX, MAGEC2, HRH4, TRIP4, PCGF1, SEMA4D, CYP2C19, KLHL26, DDC, FGR, ELOA2, KCNK2, SIMC1, ARMCX5, HOXC9,
CUX2, SCNN1D, DPH5, RBMXL3, WDR91, NIT2, BFSP2, PITPNM3, MGAT2, OPA3, PKNOX1, TSNAXIP1, SELENOH, POGZ, CD28, SPIRE2, GSTA2, PSMB10, LRRFIP1, RNH1, LRRC24, CCDC51, HSPA6, SERPINA5, SPOCD1,
BICDL1, ATP6V0A2, INS, SLC35A2, FAM171A1, TRDMT1, PRKAB2, ZNF488, ABAT, SYNGR4, HNRNPUL2, TCIRG1, KCNJ8, CCK, RNF112, LRP11, UBFD1, PITPNA, DACT1, GNPDA1, PPIF, RBMS1, FCRLA, TUT4, CCDC185,
SPATA2L, PIERCE1, BRI3, SPATA32, RBM5, FOXH1, IDNK, CRYGC, CTNNB1, SGIP1, STON1, CHRNA5, LCE3A, C16orf95, IER3IP1, CALY, SLMAP, STRN, ZNF622, PLA1A, BCAM, CYB5D1, CLEC4C, ST6GAL1, CBLL1,
KHDC4, RHOXF2, MLEC, LRRC4, SLC38A7, FBXW9, STK25, TOR4A, JDP2, RNF25, ZNF337, CAPN7, PRKAR2B, MLYCD, SOX30, ASF1A, HSD17B11, SPAG16, DOK7, VSIG10L, IP6K2, MON2, NFATC4, PIN1, ENPP1,
ARHGAP26, SMIM7, VAMP5, ZNF692, ZXDC, ATP9A, PGLYRP4, UBTD2, HPS5, TERF2IP, FAM229B, SBK1, HES3, DRD4, SERINC5, KLRC3, QDPR, SIN3B, PEX11B, BLID, PRDM6, TYRO3, SHISAL2A, ASPHD1, SPTBN4,
HTR3A, CDHR1, TM2D1, XRCC1, HPSE, RELL2, TNFSF9, WDR62, CCDC190, IL2RB, TEX14, NXPE3, TMEM163, SLC22A8, VWC2L, FNDC10, FHOD1, KIAA2013, GSTP1, ZNF628, RBM6, ASGR2, UBXN1, CNFN, KHSRP,
RNF169, ADPRH, C1QTNF4, PHLDA2, PLEKHO2, GMFG, C14orf180, OR1L6, WDR88, HYI, AZU1, COMMD8, ATG16L2, GMPR2, RTN2, SERPINE1, SMC1B, FABP12, IRX2, LIFR, DRC10, RTL8B, MUC7, RASL12, RPRD2,
ELMOD3, CHCHD3, PLP2, ANGPTL6, MNDA, FOXK1, SH3BGRL2, KIF13A, WFDC12, DIP2B, HIPK3, IL1B, SRA1, CLCA2, MYG1, CPEB3, ZNF576, SLC1A7, SH3BGRL, CMTM3, CLEC2D, COL3A1, ZBTB7B, TOMM70, RIT1,
PPP1R3F, TULP3, CABP5, FAM229A, CNIH4, TRPM5, MS4A5, POLR2M, IZUMO2, TSTD1, RIN1, C18orf32, DSTYK, LOXL3, NRG1, PPIAL4G, EBI3, TCP11L2, CASQ2, GPANK1, ANKRD11, APCDD1L, DLGAP3, ANKRA2, CORO1C,
CST3, SCG5, MYLK, STBD1, SAYSD1, C16orf46, PURA, TIGD6, GGA2, CSTF2T, WDR87, SENP5, GRK3, GJB1, IGSF3, IRF2BP1, WASF2, STXBP5L, TADA2B, TRIM38, NCBP3, RRH, CD163L1, DNAJB14, MAST3,
KCNJ11, TTBK1, SEL1L3, ZSWIM5, DZIP1L, PFN3, ZNF503, SLC43A3, DYDC2, PAN2, CBLN2, SSH2, VASP, FUBP1, NECAB2, KCNJ9, MUC6, FGF22, PIGW, SLC25A48, SIGLEC11, FTSJ1, DEFB136, PTOV1, RB1,
MIPEP, FIZ1, DYNC2I2, GPR173, VMAC, B3GNT2, OR56A3, TLL1, WDSUB1, TASOR, TSPAN1, POC1A, RIC3, OXGR1, HBM, CTDSP2, ATP1B3, PSPN, KDM4C, ZNF853, FAAP20, TXNDC11, CD70, RFXAP, FKBP1B,
AMPD3, SLC6A14, NBN, YPEL1, ZNRF3, P4HTM, CABP7, GALT, CDH26, KRTAP10-10, KYAT3, PLD2, NHERF1, XCR1, GTSE1, SFRP2, ODAM, SFXN4, SPRR3, POU2F1, MAP1LC3B2, FAHD1, UBE2J2, ATP10B, CERS2,
SLC25A34, SNX11, CD2AP, C22orf39, NME2, REEP5, OVCA2, AKAP12, GLS2, CCL3, ELF4, OS9, DIPK1C, CBARP, BARX1, GLB1, ANKRD55, SDC4, SLC34A3, VGLL1, HIP1, BATF2, NEIL1, ZAP70, LYST,
DLX1, FHL3, DAZAP2, PDGFC, GCH1, ANP32B, GRPEL2, GDF1, ABCG8, IL17RB, VAMP8, DAAM1, SMIM21, HCRTR1, C2orf69, WDR11, ARF5, KIAA0586, PRRT3, ZNF366, RBM38, LZTFL1, RPTN, KCNQ5, TTC9C,
BAZ1B, C2CD5, POFUT2, TMED8, GRHL3, GPIHBP1, ENSA, DGAT2L6, FLG, ODAPH, ZNF704, EPC1, MALL, CFC1B, CITED4, CDK20, TXLNA, LRFN4, WBP2NL, EVPL, CHD1L, B4GALT6, SLC67A2, SCX, FKBP2,
HS1BP3, EFNA4, FHDC1, EGFL8, HAPLN4, CLMN, RNFT2, USP38, KRTAP5-6, KIAA1143, PYGM, CST7, SEC22C, ATP9B, TMEM151B, IRF2BP2, PYGL, STYXL2, FSCN2, POFUT3, ACTRT3, CD19, NME3, ALAS2, KLK7,
JOSD1, HEG1, LTBR, PABIR1, VSNL1, COPS9, ADAM22, TCF19, FIS1, RBM15, PLXNA1, FABP7, CCDC167, CEP170, GGT7, HSPB3, SAP130, GARIN1B, SERPINA4, TMEM120B, ZFAND5, KLRC4, SELENOV, IFIH1, SECTM1,
CD14, CDCA7, USP3, UFSP1, GPR156, TBC1D10C, KIAA1549L, HIRIP3, EPPIN, P2RY1, RASGEF1C, CLK4, FCGR2B, ABTB3, RASA3, IFI35, MS4A10, CXCL17, GLI1, HECTD3, THEM5, TNFRSF1B, FERMT3, FAM25A, SDHAF2,
COLEC12, LRFN3, EPB41, UBE2E1, IL27, STAG2, PTPRM, WRNIP1, NAXE, GPR83, ABI3BP, CCL20, HCRT, PDCL, MTCH1, ZFYVE19, TP53TG5, CCDC69, PCGF6, PIWIL4, NLRP1, CPLX3, ANXA2, RNPEP, THAP10,
KIFC3, OTX1, MSRA, BAD, DNASE1, TGFB3

Gene set: T3M3
Choriocarcinoma cell line (Cancer Dependency Map)
Link: https://depmap.org/portal/cell_line/ACH-002021
